Organism: Escherichia coli K-12
Source: Gene Ontology annotations
Aspect: biological process
Evidence codes: IBA biological aspect of ancestor; IDA direct assay

Genes annotated directly (2):
- uvrA (UvrABC excision nuclease subunit A): involved in, IDA PMID:2546148
- uvrB (UvrABC excision nuclease subunit B): involved in, IDA PMID:2546148; IBA

Complexes and other annotated entities (1):
- UvrAB DNA damage sensor complex: involved in, IDA PMID:2546148

Further genes annotated to more specific terms (1):
mfd

GO term: nucleotide-excision repair, DNA damage recognition
The identification of lesions in DNA, such as pyrimidine-dimers, intrastrand cross-links, and bulky adducts. The wide range of substrate specificity suggests the repair complex recognizes distortions in the DNA helix.
Identifier: GO:0000715
Parent terms: is a chromosome organization; part of nucleotide-excision repair
Child terms with annotated genes: transcription-coupled nucleotide-excision repair, DNA damage recognition (1)
